# notochord development

Organism: Homo sapiens
Source: Gene Ontology annotations
Aspect: biological process
Evidence codes: IEA electronic annotation; ISS sequence or structural similarity

The process whose specific outcome is the progression of the notochord over time, from its formation to the mature structure. The notochord is a mesoderm-derived structure located ventral of the developing nerve cord. In vertebrates, the notochord serves as a core around which other mesodermal cells form the vertebrae. In the most primitive chordates, which lack vertebrae, the notochord persists as a substitute for a vertebral column.

Genes annotated directly (5):
- SOX9 (SRY-box transcription factor 9): involved in, IEA
- ID3 (inhibitor of DNA binding 3): involved in, IEA
- STIL (STIL centriolar assembly protein): involved in, ISS
- COL2A1 (collagen type II alpha 1 chain): involved in, IEA
- COBL (cordon-bleu WH2 repeat protein): involved in, ISS; IEA

Further genes annotated to more specific terms (2):
CRB2 PPP1R35

Identifier: GO:0030903
Parent terms: is a embryonic organ development
Child terms with annotated genes: notochord morphogenesis (2)
